# renal carcinoma

Organism: Drosophila melanogaster
Source: Alliance of Genome Resources disease annotations
Evidence codes: IEA electronic annotation

A kidney cancer that derives from the lining of the proximal convoluted tubule (the very small tubes in the kidney that filter the blood and remove waste products).

Associated genes (5):
- kay (kayak): marker via orthology, IEA based on Fosl1 (Rno), Fosl2 (Rno)
- Jra (Jun-related antigen): marker via orthology, IEA based on Jun (Rno), Junb (Rno), Jund (Rno)
- MCPH1 (Microcephalin): marker via orthology, IEA based on MCPH1 (Hsa)
- Cdk9 (Cyclin-dependent kinase 9): implicated via orthology, IEA based on SGV1 (Sce)
- CG5989 (uncharacterized protein): marker via orthology, IEA based on LETMD1 (Hsa)

Further genes annotated to more specific terms (134):
Akt, alpha-Cat, Amacr, Apc, Apc2, arm, ATPsynB, ATPsynC, ATPsynO, aurA, awd, B52, BHD, Bsg, btl, CAH7, CAH9, Cdc14, Cdk2, Cdk4, CG10086, CG10226, CG1105, CG13398, CG17249,
CG18745, CG18746, CG18747, CG18748, CG1894, CG2641, CG2993, CG31704, CG31954, CG41520, CG4467, CG7560, CG8299, CG9095, CycB, CycD, CycE, dap, Dcp-1, Ddr, Decay, Delta, Det, Diap1, Diap2,
Dif, dl, dpp, Drice, Dsor1, eag, Egfr, GATAd, gbb, gig, grn, GstT1, GstT2, GstT3, GstT4, Hph, htl, InR, IscU, Kank, Kdm4A, Kdm4B, Manf, mbt, Mdr49,
Mdr50, Mdr65, Med, mei-P26, Mer, Mitf, Mlh1, mof, mor, mTor, Muc11A, Muc12Ea, Myc, nej, Np, Ogg1, p53, Pak, PCNA, PCNA2, Pfas, Pi3K21B, Pld, polybromo, Prat,
Prat2, Prosbeta1, Pten, Pvf1, Pvr, r, Ras85D, Rbf2, rl, Sb, SC35, scw, Set2, SF2, shf, sima, Skp2, smal, Smox, Snr1, SPARC, spel1, spo, spok, srp,
tgo, Timp, Trc8, Try29F, Tsf2, Utx, Vhl, x16, XRCC1

Identifier: DOID:4451
Synonyms: carcinoma of kidney; kidney carcinoma
Parent terms: is a kidney cancer; is a carcinoma
Child terms with annotated genes: renal cell carcinoma (135)
